abdominal 2 ventral oblique muscle cell
Drosophila melanogaster, FlyBase phenotype annotations (phenotypic class, or the anatomical structure affected)

Any muscle cell (FBbt:00005074) that is part of some abdominal 2 ventral oblique muscle (FBbt:00058519).

Identifier: FBbt:00000701
Synonyms: A2 VO cell
Parent terms: is a A1-7 ventral oblique muscle cell; is a abdominal 2 oblique muscle cell; part of abdominal 2 ventral oblique muscle
Child terms with annotated genes: muscle cell of abdominal 2 ventral oblique muscle 1 (2); muscle cell of abdominal 2 ventral oblique muscle 2 (2); muscle cell of abdominal 2 ventral oblique muscle 3 (1); muscle cell of abdominal 2 ventral oblique muscle 6 (1)

Genes whose perturbation gives this phenotype (1):
- insc (inscuteable): insc<8> PMID:9347916

Further genes annotated to more specific terms (2):
- LanA (Laminin A)
- rho (rhomboid)
